Organism: Bos taurus
Source: Gene Ontology annotations
Aspect: cellular component
Evidence codes: IEA electronic annotation

Genes annotated directly: located in, IEA (7):
- SMARCC1 (SWI/SNF related, matrix associated, actin dependent regulator of chromatin subfamily c member 1)
- SIN3B (SIN3 transcription regulator family member B)
- SMARCB1 (SWI/SNF related, matrix associated, actin dependent regulator of chromatin, subfamily b, member 1)
- BRCA1 (BRCA1 DNA repair associated)
- HSF5 (heat shock transcription factor 5)
- ZCWPW1 (zinc finger CW-type and PWWP domain containing 1)
- DNMT3A (DNA methyltransferase 3 alpha)

GO term: XY body
A structure found in a male mammalian spermatocyte containing an unpaired X chromosome that has become densely heterochromatic, silenced and localized at the nuclear periphery.
Identifier: GO:0001741
Parent terms: is a sex chromosome
